Pathway: SHC-mediated cascade:FGFR3
Species: Rattus norvegicus
Database: Reactome, Enrichment Map gene sets
Identifier: 10186523
Note: members projected from human orthologs

Genes (18):
Fgf1, Fgf16, Fgf17, Fgf18, Fgf2, Fgf20, Fgf23, Fgf4, Fgf5, Fgf8, Fgf9, Fgfr3, Grb2, Hras, Kras, Nras, Shc1, Sos1
